Phenotype: abnormal mitotic cell cycle phase
Species: Schizosaccharomyces pombe
Database: PomBase single-locus phenotype annotations
Description: A cellular process phenotype in which a cell does not proceed normally through a specific mitotic cell cycle phase. A mitotic cell cycle phase is any of the distinct periods or stages into which the mitotic cell cycle is divided. Each phase is characterized by the occurrence of specific biochemical and morphological events.
Identifier: FYPO:0002736
Parent terms: is a abnormal mitotic cell cycle; is a abnormal cell cycle phase
Child terms with annotated genes: abnormal mitotic G2 phase progression (43); abnormal mitotic G1 phase progression (20); abnormal mitotic M phase progression (78); abnormal mitotic S phase progression (41); increased duration of mitotic cell cycle phase (110); decreased duration of mitotic cell cycle phase (4)

Genes whose perturbation gives this phenotype (35):
- apl4 (AP-1 complex subunit gamma): apl4delta (deletion, experimental phenotypic) PMID:25373780
- cbp1 (ARS-binding protein Cbp1): cbp1delta (deletion, experimental phenotypic) PMID:25373780
- ccr1 (NADPH--hemoprotein reductase): ccr1delta (deletion, experimental phenotypic) PMID:25373780
- cgi121 (EKC/KEOPS complex subunit Cgi121): cgi121delta (deletion, experimental phenotypic) PMID:25373780
- cys11 (cysteine synthase): cys11delta (deletion, experimental phenotypic) PMID:25373780
- dbp7 (ATP-dependent RNA helicase Dbp7): dbp7delta (deletion, experimental phenotypic) PMID:25373780
- dph3 (diphthamide biosynthesis protein Dph3): dph3delta (deletion, experimental phenotypic) PMID:25373780
- elf1 (AAA family ATPase Elf1): elf1delta (deletion, experimental phenotypic) PMID:25373780
- emr1 (ermes regulator Emr1): emr1delta (deletion, experimental phenotypic) PMID:25373780
- gar2 (nucleolin): gar2delta (deletion, experimental phenotypic) PMID:25373780
- hem25 (glycine transporter Hem25): hem25delta (deletion, experimental phenotypic) PMID:25373780
- iws1 (transcription elongation factor complex subunit Iws1): iws1delta (deletion, experimental phenotypic) PMID:25373780
- mal3 (microtubule-binding protein Mal3): mal3delta (deletion, experimental phenotypic) PMID:25373780
- mrpl1 (mitochondrial 54S ribosomal protein uL1m): mrpl1delta (deletion, experimental phenotypic) PMID:25373780
- nat2 (N alpha-acetylation related protein Nat2): nat2delta (deletion, experimental phenotypic) PMID:25373780
- pcr1 (DNA-binding transcription factor Pcr1): pcr1delta (deletion, experimental phenotypic) PMID:25373780
- pfd3 (prefoldin subunit Pfd3): pfd3delta (deletion, experimental phenotypic) PMID:25373780
- pfd6 (prefoldin subunit 6): pfd6delta (deletion, experimental phenotypic) PMID:25373780
- pmp3 (plasma membrane proteolipid Pmp3): pmp3delta (deletion, experimental phenotypic) PMID:25373780
- pom1 (DYRK family cell polarity protein kinase Pom1): pom1delta (deletion, experimental phenotypic) PMID:25373780
- pxa1 (PXA domain protein Pxa1): pxa1delta (deletion, experimental phenotypic) PMID:25373780
- rep1 (MBF transcription factor activator Rep1): rep1delta (deletion, experimental phenotypic) PMID:25373780
- rpl502 (60S ribosomal protein L5): rpl502delta (deletion, experimental phenotypic) PMID:25373780
- rpl801 (60S ribosomal protein uL2): rpl801delta (deletion, experimental phenotypic) PMID:25373780
- rps1702 (40S ribosomal protein eS17): rps1702delta (deletion, experimental phenotypic) PMID:25373780
- snz1 (pyridoxal 5'-phosphate synthase (glutamine hydrolyzing)): snz1delta (deletion, experimental phenotypic) PMID:25373780
- SPOM_SPBPB7E8.01 (uncharacterized protein): SPBPB7E8.01delta (deletion, experimental phenotypic) PMID:25373780
- SPOM_SPCC645.12C (uncharacterized protein): SPCC645.12cdelta (deletion, experimental phenotypic) PMID:25373780
- tac1 (cytochrome C oxidase subunit I translational activator): tac1delta (deletion, experimental phenotypic) PMID:25373780
- trm112 (methyltransferase complex regulatory subunit Trm112): trm112delta (deletion, experimental phenotypic) PMID:25373780
- trp1322 (TRP-like ion channel protein): trp1322delta (deletion, experimental phenotypic) PMID:25373780
- twf1 (twinfilin): twf1delta (deletion, experimental phenotypic) PMID:25373780
- vps66 (acyltransferase): vps66delta (deletion, experimental phenotypic) PMID:25373780
- wat1 (TOR complex subunit Wat1): wat1delta (deletion, experimental phenotypic) PMID:25373780
- zip1 (DNA-binding transcription factor Zip1): zip1delta (deletion, experimental phenotypic) PMID:25373780

Further genes annotated to more specific terms (156):
ago1, alp4, alp7, asp1, atb2, bub3, byr4, cbf11, cdc10, cdc13, cdc14, cdc15, cdc17, cdc18, cdc2, cdc20, cdc22, cdc23, cdc31, cdc45, cdc6, cdc7, cds1, cdt2, cid12,
cig1, cig2, clp1, clr6, cnd2, crb2, csi1, cut1, cut2, cut20, cut23, cut3, cut4, cut7, cut8, cut9, dam1, dfp1, dhc1, dhp1, dis1, dis2, dis3, dlc1, dna2,
dnt1, dpb2, dpb3, dpb4, dsk1, dsk2, eso1, fin1, fkh2, gtb1, hcn1, hhp2, hsk1, hsp9, hst4, hub1, hus5, ima1, klp5, klp6, klp8, klp9, kms2, lkh1, mad2,
map2, mcb1, mcl1, mcm2, mcm4, mcm5, mcm6, mcm7, mes1, mis4, mor2, mph1, mre11, mst1, mts4, mus7, mzt1, nap1, nda2, nda3, ndc80, noc3, nuc2, nuf2, nup132,
oca2, orb6, orc1, orc2, pcn1, pcp1, pim1, pli1, plo1, pmo25, pmt3, pol1, ppc89, ppk11, prp4, psc3, psf1, psf2, puc1, pyp1, rad4, reb1, rna14, rpn12, rpt2,
rum1, sbp1, scn1, scn2, sds21, sds22, sec9, set2, sid2, sld3, spd1, spd2, spg1, SPOM_SPAC9.02C, spp2, srb10, suc1, swi1, swi6, toe1, top3, tor1, trx1, tsc1, tsc2,
ubc11, ubc4, vid21, wee1, wis1, zfs1
